Compound: PD129730
Species: Homo sapiens
Database: Probes & Drugs

Targets (61):
- ABL1 (ABL proto-oncogene 1, non-receptor tyrosine kinase): biochemical pActivity 7.1
- ACVR1 (activin A receptor type 1): biochemical pActivity 7.4
- ALK (ALK receptor tyrosine kinase): biochemical pActivity 6.6
- AURKA (aurora kinase A): biochemical pActivity 6.9
- AURKB (aurora kinase B): biochemical pActivity 7.5
- BTK (Bruton tyrosine kinase): biochemical pActivity 5.6
- CCND1 (cyclin D1): biochemical pActivity 8.15
- CCNE1 (cyclin E1): biochemical pActivity 6.66
- CDK2 (cyclin dependent kinase 2): biochemical pActivity 6.66
- CDK5 (cyclin dependent kinase 5): biochemical pActivity 8.1
- CDK7 (cyclin dependent kinase 7): biochemical pActivity 6.5
- CDK8 (cyclin dependent kinase 8): biochemical pActivity 5.7
- CDK9 (cyclin dependent kinase 9): biochemical pActivity 7.2
- CHEK1 (checkpoint kinase 1): biochemical pActivity 6.9
- CLK2 (CDC like kinase 2): biochemical pActivity 7.3
- CLK4 (CDC like kinase 4): biochemical pActivity 8.5
- CSF1R (colony stimulating factor 1 receptor): biochemical pActivity 7.2
- CSNK1A1 (casein kinase 1 alpha 1): biochemical pActivity 7.1
- DAPK3 (death associated protein kinase 3): biochemical pActivity 7.6
- DYRK1A (dual specificity tyrosine phosphorylation regulated kinase 1A): biochemical pActivity 7.2
- DYRK1B (dual specificity tyrosine phosphorylation regulated kinase 1B): biochemical pActivity 7.8
- FGFR1 (fibroblast growth factor receptor 1): biochemical pActivity 7.0
- FLT1 (fms related receptor tyrosine kinase 1): biochemical pActivity 7.4
- FLT3 (fms related receptor tyrosine kinase 3): biochemical pActivity 6.5
- FYN (FYN proto-oncogene, Src family tyrosine kinase): biochemical pActivity 5.9
- IGF1R (insulin like growth factor 1 receptor): biochemical pActivity 6.6
- IKBKE (inhibitor of nuclear factor kappa B kinase subunit epsilon): biochemical pActivity 6.6
- JAK2 (Janus kinase 2): biochemical pActivity 7.5
- JAK3 (Janus kinase 3): biochemical pActivity 6.5
- KDR (kinase insert domain receptor): biochemical pActivity 7.8
- KIT (KIT proto-oncogene, receptor tyrosine kinase): biochemical pActivity 7.2
- LIMK1 (LIM domain kinase 1): biochemical pActivity 6.8
- LRRK2 (leucine rich repeat kinase 2): biochemical pActivity 7.3
- LTK (leukocyte receptor tyrosine kinase): biochemical pActivity 7.0
- MAP2K1 (mitogen-activated protein kinase kinase 1): biochemical pActivity 6.1
- MAP2K2 (mitogen-activated protein kinase kinase 2): biochemical pActivity 6.0
- MAP4K2 (mitogen-activated protein kinase kinase kinase kinase 2): biochemical pActivity 6.1
- MAP4K5 (mitogen-activated protein kinase kinase kinase kinase 5): biochemical pActivity 7.7
- MAPK8 (mitogen-activated protein kinase 8): biochemical pActivity 7.5
- MAPK9 (mitogen-activated protein kinase 9): biochemical pActivity 7.1
- MET (MET proto-oncogene, receptor tyrosine kinase): biochemical pActivity 6.3
- MST1R (macrophage stimulating 1 receptor): biochemical pActivity 6.1
- NEK2 (NIMA related kinase 2): biochemical pActivity 6.6
- NTRK2 (neurotrophic receptor tyrosine kinase 2): biochemical pActivity 5.8
- PAK4 (p21 (RAC1) activated kinase 4): biochemical pActivity 6.3
- PDGFRA (platelet derived growth factor receptor alpha): biochemical pActivity 6.6
- PDGFRB (platelet derived growth factor receptor beta): biochemical pActivity 6.9
- PKN2 (protein kinase N2): biochemical pActivity 5.9
- PRKAA1 (protein kinase AMP-activated catalytic subunit alpha 1): biochemical pActivity 7.3
- PRKACA (protein kinase cAMP-activated catalytic subunit alpha): biochemical pActivity 6.7
- PRKD3 (protein kinase D3): biochemical pActivity 7.3
- PRKX (protein kinase cAMP-dependent X-linked catalytic subunit): biochemical pActivity 6.0
- PTK2 (protein tyrosine kinase 2): biochemical pActivity 7.1
- RET (ret proto-oncogene): biochemical pActivity 7.1
- ROCK1 (Rho associated coiled-coil containing protein kinase 1): biochemical pActivity 7.0
- RPS6KA3 (ribosomal protein S6 kinase A3): biochemical pActivity 6.3
- TAOK1 (TAO kinase 1): biochemical pActivity 6.8
- TBK1 (TANK binding kinase 1): biochemical pActivity 6.8
- TNK2 (tyrosine kinase non receptor 2): biochemical pActivity 6.8
- TYRO3 (TYRO3 protein tyrosine kinase): biochemical pActivity 7.1
- WEE1 (WEE1 G2 checkpoint kinase): biochemical pActivity 7.1
